Organism: Homo sapiens
Source: CellMarker 2.0
Tissue: Brain
Condition: Medulloblastoma

Marker genes (1):
- CD3: experiment (PMID 31983537)

Cell type: T cell, Brain, Medulloblastoma
Cell Ontology: CL:0000084
Papers: Astrocytic trans-Differentiation Completes a Multicellular Paracrine Feedback Loop Required for Medulloblastoma Tumor Growth. Cell 2020 (PMID 31983537)
